GO term: cargo adaptor activity
Species: Aspergillus nidulans FGSC A4
Database: Gene Ontology annotations
Description: Binding directly to the structural scaffolding elements of a vesicle coat (such as clathrin or COPII), and bridging the membrane, cargo receptor, and membrane deformation machinery.
Identifier: GO:0140312
Parent terms: is a protein-macromolecule adaptor activity
Child terms with annotated genes: clathrin-cargo adaptor activity (7)
Aspect: molecular function
Evidence codes: IBA biological aspect of ancestor; IEA electronic annotation

Genes annotated directly (3):
- ANIA_01341 (retromer subunit VPS29): contributes to, IBA; IEA
- ANIA_04886 (Golgi transport complex subunit COG3): enables, IBA
- ANIA_05705 (GOLPH3/VPS74 family protein): enables, IBA

Genes annotated directly: contributes to, IBA (5):
- ANIA_01154 (emp24/gp25L/p24 family protein)
- ANIA_04446 (emp24/gp25L/p24 family protein)
- ANIA_04951 (retromer subunit VPS35)
- ANIA_08194 (emp24/gp25L/p24 family protein)
- erv25

Further genes annotated to more specific terms (7):
- ANIA_04207 (AP-1 complex subunit gamma)
- ANIA_05641 (putative AP-3 adaptor complex subunit mu)
- ANIA_07016 (AP-2 complex subunit alpha)
- ANIA_07682 (AP-1 complex subunit sigma)
- ANIA_07741 (AP-2 complex subunit mu)
- ANIA_08795 (AP-1 complex subunit mu)
- aps2
